# lipid biosynthetic process

Organism: Homo sapiens
Source: miEAA, miRPathDB GO Biological process mature

microRNAs (21):
- hsa-miR-101-3p
- hsa-miR-124-3p
- hsa-miR-125a-5p
- hsa-miR-125b-5p
- hsa-miR-126-3p
- hsa-miR-128-3p
- hsa-miR-130a-3p
- hsa-miR-155-5p
- hsa-miR-199a-3p
- hsa-miR-203a-3p
- hsa-miR-205-5p
- hsa-miR-21-5p
- hsa-miR-22-3p
- hsa-miR-26a-5p
- hsa-miR-29b-3p
- hsa-miR-339-3p
- hsa-miR-378a-3p
- hsa-miR-422a
- hsa-miR-451a
- hsa-miR-625-3p
- hsa-miR-6872-5p
